GOMF_GPI_LINKED_EPHRIN_RECEPTOR_ACTIVITY
Mus musculus, MSigDB 2026.2.Mm, GO molecular function

GPI-linked ephrin receptor activity

Exact source: GO:0005004

Members (8):
Epha3, Epha4, Epha5, Epha6, Epha7, Epha8, Ntrk1, Ntrk3
